negative regulation of fibroblast proliferation
Homo sapiens, Harmonizome dataset GO Biological Process Annotations 2025

Any process that stops, prevents, or reduces the frequency, rate or extent of multiplication or reproduction of fibroblast cells. (Gene Ontology, GO_0048147)

Link: http://amigo.geneontology.org/amigo/term/GO:0048147
Set type: biological process
Association: gene-biological process associations from curated gene annotations
Measurement: association by literature curation

Genes (18):
TP53, EMD, SFRP1, B4GALT7, SKI, FTH1, NF1, MORC3, TRIM32, CD300A, CDC73, DAB2IP, MED25, PEX2, GSTP1, MYC, PARP10, NLRC3
